Transcription factor: TBX4 (T-box transcription factor 4)
Species: Homo sapiens
Database: ChEA3 tissue library, muscle
Content: genes co-expressed with the factor in samples of this tissue

Co-expressed genes (300):
PMP22, FOXF1, HOXD12, EVX1, SLC39A2, COLEC12, ENTPD3, SOCS1, RSPO2, GFRA3, BMP4, CLIP2, GULP1, CDC42EP5, EVX2, GPR20, TBX3, TPST1, LRFN5, HTR1E, FNDC11, APCDD1, RSPO4, TSHZ1, FGFR1,
DENND2A, MEIS3P2, COL6A2, KCNQ2, PLD2, NLGN2, ZFP36L2, GGT1, PRAC2, AFAP1L2, ADAMTS20, TSPAN11, EGFL6, LSAMP, REN, PCOLCE, PCDHGB7, EFNA2, KDR, LIN28A, ADGRA2, ABCA4, TLX1, FOXF2, SRC,
AKAP4, ARSI, HOXD11, FIGNL2, GPSM1, H2AJ, RPL29P19, CELSR3, FOXQ1, LRRC75B, NR0B1, KCND1, CLDN23, ARHGEF3, SALL4, CRYGN, LTBP4, DIO3, SULT1C4, GDF10, MDK, SST, TMEM200B, NUMBL, GRIN3B,
GALNT8, IGDCC3, CLIP3, UNC119B, SCPEP1, TCF21, NID2, HSD17B14, NPM2, NKX6-1, KCNA3, CAMK2N1, SULT4A1, ASIC2, DLGAP3, TGFBR3, DLG4, IL2RB, RSPO1, ROR2, ADM, MRGPRF, EVA1B, SEZ6L, HS3ST3B1,
B4GALNT4, TCF7L1, PLEKHO2, CPZ, CACNB3, CRTAP, GRK5, CDH24, LIMD2, ST6GALNAC3, HOXA13, PRDM6, CYB5A, MAN2B1, ENTREP2, COL6A1, ADAM33, PIANP, RAB3IL1, RECK, NUDT10, MERTK, RP11-84C10.1, NTN1, ANKRD53,
QSOX1, CTBP2, MCHR1, FLT1, NR2F1, ELOVL2, GRIK4, BASP1, SDK1, BANF1P2, FAM107B, OSR2, ISM1, TRIP6, NHLRC4, MMP2, FREM1, RARG, CTAGE3P, NFATC4, BAHCC1, C14orf132, EPHB4, PAX2, PLPP3,
RP5-1024G6.9, PCDH18, HS1BP3, SEPTIN9, HOXB8, TMEFF1, ATP7B, FMOD, MFAP4, JDP2, TMEM278, FSCN1, PRCP, UNC5C, MAPK7, EPHB6, GUCY1B1, CLIC6, SH3BP1, PCDH17, URAD, MEIS3, SERPING1, PRAC1, FGFR2,
LRRN4CL, FAM163B, SGSH, RP11-736N17.11, CTSK, SUFU, KIF26A, VAT1, RARRES1, FGD1, TSPAN5, TMEM190, CCDC178, LRRC18, PCGF2, TWSG1, DZIP1, UNC5A, C1S, GNL1, NUAK2, FAM86GP, SELENOV, ARSL, SSH3,
GPNMB, PRSS12, HDAC7, FERD3L, CAPN5, TWIST2, CRB2, CNN2, SLC22A2, GUCA1A, EMILIN1, SCARA3, CDC42EP4, F2RL2, MXD4, PRMT2IP, DNM1, TENM4, S1PR2, LINGO1, PGGHG, MATN2, AC009014.3, TMEM198B, TMEM35A,
TMEM98, ZMIZ1, PTMS, PTK7, TMED10P2, TLE3, CCN4, NCAM2, FIBIN, C1R, EML3, TIMP2, CYGB, ADAMTS8, CRHBP, MEIS3P1, UBE2I, NADK, SORBS3, CREB3L1, BDKRB2, LIN28B, PODN, PCSK2, PRRX2,
ANKRD33B, FBXL12, PRELP, RPL28, OPRL1, ZNF581, MROH6, TTLL6, HOXD9, TRAFD1, LUM, SEZ6L2, RP11-579D7.8, TEX26, ARHGEF40, PGM5P4, OSBPL5, ARID3A, PNMA8B, TMEM51, APBA2, PTCH1, STRA6, RAB34, GOLPH3,
STX5, NACAD, SIPA1, IQGAP2, RP11-18O15.1, MDFI, DLK2, ELFN1, EFNB1, PIK3R2, TDO2, MDGA1, TRIOBP, BBC3, CES1, IRX2-DT, ATP8B2, SPON2, SDC4, LINGO2, FEZ1, SYT10, CD276, PCDHGC3, SHISA5
